# BHLHE23 (basic helix-loop-helix family member e23)

Organism: Homo sapiens
Source: ChEA3 tissue library, circulatory
Content: genes co-expressed with the factor in samples of this tissue

Co-expressed genes (300):
RP11-583F24.5, OR9K2, RNF138P2, RP11-710N8.3, AC136896.2, TRDJ4, ABC7-481722F1.1, AC003958.1, AC005034.2, AC009892.5, AC026185.1, AC134915.1, AZGP1P2, CTD-2206N4.1, DEFB117, GUSBP10, IGHV3OR16-6, IGHV7-40, IGLV1-41, KRT41P, KRTAP1-4, NMS, OR2H4P, OR4A48P, OR4R2P,
OR51A2, OR51N1P, OR5J7P, OR6C69P, PRAMEF25, RP1-209B9.2, RP1-249C1.1, RP1-91N13.1, RP11-1137G4.5, RP11-21I4.4, RP11-248B24.5, RP11-265D19.7, RP11-289I10.3, RP11-393I23.3, RP11-432M8.14, RP11-498E11.2, RP11-536P16.4, RP11-550A9.1, RP11-554L12.3, RP11-666A1.7, RP11-740N7.3, RP11-745K9.2, RP11-97F8.1, RP4-551E13.2, RPS28P8,
RPS29P24, SLC2A13P1, VPREB1, GARIN3P1, ZNF66, AP000648.6, MTND6P33, RP11-215I16.1, RP11-769N21.2, RP11-846F4.10, RP11-90P16.1, YPEL5P1, AC016908.1, IGHV1OR15-2, OR5AL2P, RP11-480D4.5, FTH1P6, RPL35AP12, AC010655.1, AC079987.2, AC098592.6, COL11A2P1, DUTP3, GUSBP12, MTCO1P56,
RP11-118H4.3, RP11-1217F2.18, RP11-312B18.1, RP11-369J21.11, RP13-492C18.1, RP5-1168A5.1, TSPY4, AC013268.4, RNF157, RP11-475F14.1, CCDC170, PRSS59P, RP11-275O18.1, OR4R1P, AC003045.1, AC006133.3, AC012497.2, AC073987.2, BPY2, BPY2B, BPY2C, CA5AP1, CTB-14A14.1, CTD-2526A2.6, DEFB128,
DUSP21, GPM6BP3, GSTA6P, IGLVV-66, LRRC34P1, MARK2P12, MED15P4, MTCO2P25, MTND4LP10, MTND4P18, OR2AH1P, OR2T27, OR4A2P, OR4G4P, PIGPP4, RP1-32I10.11, RP1-37N7.6, RP11-113D6.9, RP11-159K7.1, RP11-169E6.3, RP11-268P4.2, RP11-419C19.1, RP11-432M8.17, RP11-536P16.8, RP11-655G22.2,
RP11-775E10.1, RP11-983G14.2, RP13-34L8.7, RPSAP34, TBC1D3P4, TP53TG3GP, TRIM60P15, TUBB4BP4, VN1R34P, WI2-88277B6.1, RP11-10O17.1, TTPA, CLUHP1, RP11-10F11.3, AC079395.1, GS1-388B5.2, RP5-1193P9.4, UBTFL2, ONECUT3, RP11-143N13.4, UBE2V1P10, CST9LP1, LCE6A, RP11-554D14.5, RP11-69A21.2,
TTYH1, NOS2P3, FFAR2, C12orf60, AC002127.2, KRTAP12-4, IBA57, RP11-575N15.1, NABP1, SKIDA1, ST8SIA1, CTD-2547E10.5, RP11-534P19.1, RP11-642E20.5, TBC1D3P6, MRLN, ZNF114, RP11-484L7.1, TRMT112P2, KRT17P6, SSR1P1, AC009541.1, AC000367.1, ZNF284, CDKL1,
FUT9, PLEKHS1, MTCO3P10, RP4-799G3.1, IGHV3OR16-16, OR6C71P, RP11-776K3.1, CHDH, SCLY, TLR10, SCN2B, SLC25A45, TRIM72, CEP43, AICDA, CTC-479C5.12, CFAP251, GSTO2, EFCAB11, LILRA5, AC073065.3, BCDIN3D, SPATA17, CTB-60E11.11, IGLVI-70,
KIR2DS3, MOB1AP1, OR10R3P, OR1P1, OR2T4, OR4A44P, OR8H3, OR8Q1P, RP11-1058G23.1, RP11-269M20.2, RP11-313I2.7, RP11-313I2.8, RP11-432M8.7, RP11-467N20.11, RP11-76E17.1, RP11-812E19.14, RP3-416J7.1, RP6-166C19.14, RP6-166C19.16, RPL30P6, SSU72L4, BCORP1, AK4P5, CTD-3073N11.5, FAM166AP6,
MTND1P18, RP11-111A24.1, RP11-944L7.6, RP4-560B9.5, ZBTB8B, PER2, C1orf167, PCDHB1, CYP2C44, AC073135.4, RP1-154J13.2, RP11-379J13.1, MTHFD2P1, PPIL6, CCT6B, TPM4P1, PRSS58, KLLN, RP4-552O12.1, SLC3A1, DCAF4L1, NOVA1, ZNF462, PXYLP1, THRB,
ZNF268, RPL19P1, ABC7-42418200C9.1, RP11-762H8.2, MGAT2P1, PPARG, TTC22, DCLRE1C, CPEB1, PAN3, GAN, CHST5, ZNF385C, AL050303.12, FAM166AP1, KRTAP8-1, ANKS4B, RP11-480I12.9, CELF4, LDLRAD1, AC007040.11, PHACTR3, CCNB3P1, RP11-434D2.8, CYP1A2,
OR51E2, GIPR, HOMER2, CEACAM8, EMX2, RP11-476J6.1, UQCRHL, AARS1P1, ABC12-47043100G14.2, ABHD17AP7, AC003958.6, AC004062.2, AC004866.1, AC005040.3, AC005042.1, AC005176.1, AC005176.3, AC005178.1, AC005626.3, AC005741.2, AC005777.3, AC005794.1, AC006070.12, AC006133.7, AC006328.1
